GO term: phosphatidylcholine floppase activity
Species: Mus musculus
Database: Gene Ontology annotations
Description: Catalysis of the movement of phosphatidylcholine from the cytosolic to the exoplasmic leaflet of a membrane, using energy from the hydrolysis of ATP.
Identifier: GO:0090554
Synonyms: phosphatidylcholine floppase activity (cytosolic to exoplasmic leaflet)
Parent terms: is a phosphatidylcholine intramembrane carrier activity; is a floppase activity
Aspect: molecular function
Evidence codes: IBA biological aspect of ancestor; IDA direct assay; IEA electronic annotation; ISO sequence orthology; ISS sequence or structural similarity

Genes annotated directly (9):
- Abca1 (ATP-binding cassette, sub-family A member 1): enables, ISS; IBA; IEA; ISO
- Abca7 (ATP-binding cassette, sub-family A member 7): enables, IBA; ISO
- Abcb1a (ATP-binding cassette, sub-family B member 1A): enables, IDA (part of phospholipid translocation) PMID:8898203; IBA; IEA; ISO
- Abcb1b (ATP-binding cassette, sub-family B member 1B): enables, ISS; IBA; IEA; ISO
- Abcb4 (ATP-binding cassette, sub-family B member 4): enables, ISS; IBA; IEA; ISO
- Abcg1 (ATP binding cassette subfamily G member 1): enables, IEA; ISO
- Atp10a (ATPase, class V, type 10A): enables, ISS; IEA; ISO
- Atp8b1 (ATPase, class I, type 8B, member 1): enables, ISS; IEA; ISO
- Atp8b2 (ATPase, class I, type 8B, member 2): enables, ISS; IEA; ISO
